Organism: Homo sapiens
Source: CellMarker 2.0
Tissue: Pancreas
Condition: normal

Marker genes (4):
- ACTA2 (actin alpha 2, smooth muscle): experiment (PMID 32988401)
- COL1A1 (collagen type I alpha 1 chain): experiment (PMID 32988401)
- COL1A4: experiment (PMID 32988401)
- SPARC (secreted protein acidic and cysteine rich): experiment (PMID 32988401)

Cell type: Fibroblast, Pancreas
Cell Ontology: CL:0000057
Papers: Single-cell transcriptome analysis of tumor and stromal compartments of pancreatic ductal adenocarcinoma primary tumors and metastatic lesions. Genome medicine 2020 (PMID 32988401)
